Organism: Mus musculus
Source: miEAA, miRTarBase mature

microRNAs (26):
mmu-miR-1195, mmu-miR-124-3p, mmu-miR-145a-5p, mmu-miR-15a-5p, mmu-miR-17-5p, mmu-miR-1930-5p, mmu-miR-1950, mmu-miR-212-5p, mmu-miR-3059-5p, mmu-miR-3071-5p, mmu-miR-3073a-5p, mmu-miR-3089-5p, mmu-miR-3091-5p, mmu-miR-3097-3p, mmu-miR-329-3p, mmu-miR-337-3p, mmu-miR-3473d, mmu-miR-362-3p, mmu-miR-370-3p, mmu-miR-470-5p, mmu-miR-5101, mmu-miR-5119, mmu-miR-674-5p, mmu-miR-686, mmu-miR-691,
mmu-miR-717

microRNA set: Slc7a14
